# endometriosis of uterus

Organism: Homo sapiens
Source: Harmonizome dataset DISEASES Text-mining Gene-Disease Association Evidence Scores
Set type: disease
Association: gene-disease associations from automated text-mining of biomedical literature
Measurement: association by text-mining

OMIM mapping confirmed by DO. [SN]. (Human Disease Ontology, DOID_288)

Genes (27):
GAN, ACTA2, IL18BP, TMSB4X, DHX9, TYMS, PRL, PRLR, MCM2, TOP2A, ITGB1, GNRH1, CYP19A1, MCM7, ESR1, SLN, ARSH, NGF, PAX2, NGFR, CALB2, IL18, PGR, VWF, FN1,
ESR2, IGF2
